Compound: WAY-620058
Species: Homo sapiens
Database: Probes & Drugs

Targets (6):
- MEN1 (menin 1): biochemical pActivity 4.5
- MAPT (microtubule associated protein tau): biochemical pActivity 5.2
- RORC (RAR related orphan receptor C): biochemical pActivity 5.4
- F2 (coagulation factor II, thrombin): biochemical pActivity 4.6
- KMT2A (lysine methyltransferase 2A): biochemical pActivity 4.5
- PSMD14 (proteasome 26S subunit, non-ATPase 14): biochemical pActivity 4.9
